# autosomal dominant distal hereditary motor neuronopathy 4

Organism: Mus musculus
Source: Alliance of Genome Resources disease annotations
Evidence codes: IEA electronic annotation

A distal hereditary motor neuropathy that has material basis in heterozygous mutation in the HSPB3 gene on 5q11.2.

Associated genes (1):
- Hspb3 (heat shock protein family B (small) member 3): implicated via orthology, IEA based on HSPB3 (Hsa)

Identifier: DOID:0111209
Synonyms: DHMN2C; distal hereditary motor neuronopathy, Harding type IIC; distal hereditary motor neuronopathy type 2C; distal hereditary motor neuronopathy, type IIC; distal hereditary motor neuropathy, autosomal dominant 4; distal hereditary motor neuropathy, Harding type IIC
Parent terms: is a autosomal dominant distal hereditary motor neuronopathy
